Organism: Homo sapiens
Source: miEAA, miRTarBase mature

microRNAs (10):
hsa-miR-6739-3p, hsa-miR-3156-5p, hsa-miR-616-3p, hsa-miR-4719, hsa-miR-375-3p, hsa-miR-1251-3p, hsa-miR-6823-5p, hsa-miR-374a-3p, hsa-miR-6715a-3p, hsa-miR-335-5p

microRNA set: MAL2
